Organism: Homo sapiens
Source: TFLink, small- and large-scale evidence (part 4 of 4)

Targets, continued:
UBE2Z, CCN1, SLC35G6, CHPF2, S100A1, KCNN4, COX8A, GLIPR1L1, MTBP, SORBS1, SUPT16H, NWD1, PFN2, ZCWPW2, CBR4, PIGA, TMEM231, BLOC1S1, GJB3, CPD, FXYD1, RNF39, PDGFRB, PSIP1, EPM2AIP1,
NLRP11, NBR1, SNU13, NFASC, UBE2S, MAIP1, ARHGAP45, TRBV5-6, TRAJ35, PIGK, SEL1L3, KIF18B, MBOAT7, CKAP2, PGBD4, RPL36A-HNRNPH2, FSD1, MCUR1, SPATA1, MKKS, ZNF567, ESYT1, NDUFB7, RAB5C, WWP2,
SMAP1, INTS6L, PRDM1, PSMC3, NUP205, KIAA1958, POLR1A, FAM120A, OSBPL7, SPACA5, GPX1, MAZ, SLC39A13, PXMP4, ESPL1, FUCA2, EIF2S1, UBE3B, PPIB, IRS1, MOCS3, AP3D1, FDPS, TRAPPC6B, KCNA6,
LAYN, APBB3, SLC25A38, TTC23, TUT1, BTBD7, POR, ZBTB20, RFLNA, ATM, F8, TENT5C, COPB2, WRAP53, MARCKS, ATG14, MBLAC2, ZNF397, VPS72, LRRFIP1, EIF3K, ASCL2, FTH1, SGSM3, KIRREL1,
SVIL, CARMIL1, MAP3K6, CLEC17A, HFE, IPO13, CTH, PTPRF, SPRED1, NT5C2, SDHAF3, USF2, DLST, LAD1, SLC2A3, CCNE2, PLIN1, CEND1, LIN7B, TGM2, H1-4, DOK1, BMF, CFAP210, KDM4B,
ADGRF3, GALNT4, PDE7A, DNAJB13, KLHDC8A, NRBP1, MRPL57, RDM1, TREX1, DUSP6, PSMD4, GCSH, RING1, MTARC1, PSD2, DRAM2, PTGES3, SEC13, TAP1, PPP1R15A, PRSS50, BBC3, DYNC1LI1, NDUFS3, STRADA,
ZNF28, ITM2C, AVPR1B, DYNLT3, USP9X, IGKV2-30, MUC13, SPRYD7, GPR78, P3H1, TMPO, PARL, TFIP11, CREB3L2, ADAM17, PGBD3, IGLJ7, USP34, ZRSR2, CCNB1, TMEM80, TRAJ61, TMEM14C, RHBDF2, IGLV8-61,
TCEA1, AFMID, MRPL55, HOXB3, VSIR, SLC35E1, KLRG1, MRPL39, CALD1, NUP35, IZUMO1, PTPRS, CCDC28B, WARS1, MTA1, MSI2, SYNDIG1, WFDC1, TMOD3, ARMC5, ERCC6L, MICU1, NEDD9, HESX1, TMEM263,
ZNF490, SGTB, VPS13B, CWC22, ATF7IP, PER2, GBP4, LTBP4, VPS13A, LIG4, FXYD2, ADM, PTGIR, ARL14EPL, CHL1, PCSK7, TMEM183A, SCUBE2, GNAI2, ANKRD37, SRRD, CTSZ, EEF1AKMT4, RECK, AVPI1,
ACVRL1, SSUH2, TRAV9-2, ZNF566, TNFRSF12A, SLC17A1, GALE, C21orf91, CYC1, UXS1, DNAAF9, N4BP1, WDR25, COL16A1, MADD, ZDHHC21, SCAPER, ITPRID2, SH3PXD2A, SKP1, ASB16, UFSP1, GPM6B, GRK6, TACR2,
COPS7B, H2AC7, RUNX1, CASD1, PIGW, DNAJC1, EIF4EBP3, MFN1, BCAS4, TSTD2, RETREG3, PLXNB3, TRIM31, SLC25A13, NPM2, HPS1, CRACR2B, GTF2I, NFKB2, GBA1, CAGE1, PLPP3, SP1, CABLES1, TRAJ50,
SLC25A46, AIRE, APOL4, EXD3, CHRNE, ZBTB1, ASCC3, RASD1, AAGAB, RPL36AL, ANAPC7, EVI2B, JAG2, PSMG3, MCM3AP, RXRA, TRIM9, NSUN6, HJV, RNF170, FOXN2, PHACTR3, ADGRF4, CZIB, DUSP3,
VPREB3, HOXD3, MEGF9, NLRP1, ELF1, CARD19, ZNF75D, MMP11, SPAG5, IQCJ, ZNF618, HLA-B, MAPK1IP1L, PIK3C2A, MCM10, SUSD6, MGST2, ZSCAN32, ZNF740, DCAF4, TLX2, SORT1, STK33, SPATS1, CTNNB1,
PIK3CA, TAF7, RARS1, REXO1, PIK3R5, PHKG2, FERMT3, CHIT1, HEATR5B, GRK2, SYNE3, EVL, SPZ1, PLEKHB1, PPDPF, SLC35E3, FGD4, SHROOM3, KHDRBS1, ATOX1, TCF4, TFDP1, C11orf65, SF3A1, RASAL3,
PLCB2, ARPP19, SMIM26, CDC42EP3, HNRNPD, COMTD1, DCAF1, DCK, FAM241A, TMEM40, BMPR1A, PAX6, TEFM, ZNF524, SHKBP1, BRINP3, CDK10, SF3B1, CFAP276, CASR, ELAPOR1, CCNE1, FBXO28, MATCAP2, IGLV1-36,
TP53TG5, NEDD4L, ARSG, ZNF749, CXXC4, NRIP2, SESN1, LRTM2, DAPP1, EIF4A2, KAT7, TRMO, BLTP3A, WWC1, METTL2B, GPD1L, IFITM1, NDUFS4, SUPT7L, ZFYVE28, HNRNPM, NUTM1, TAB3, ZCCHC8, BNIP2,
SURF2, TRAF7, SPINT1, TRAJ10, VPS33A, GALNT7, WIF1, NPRL2, ZNF556, H1-5, PRSS56, ZNF75A, NHLH1, VLDLR, CPEB2, UBE2G1, GGT7, KIF16B, GSDMA, SNRPD3, P2RY2, CARS2, CCL4L1, SPTAN1, PRKN,
IMMP1L, LNP1, CCNA2, NDUFB10, SLC67A1, TAOK1, VPS41, GPLD1, NUP133, CLIP1, REEP4, PNN, MRPS11, POU2AF3, VEGFB, GRAMD1C, CES2, CCDC9B, IGHV3-48, IGSF8, RASGEF1C, CCNG2, CHORDC1, OAZ1, MLXIP,
TSNAXIP1, WNT8B, WNK1, SDC3, METTL18, MBTPS1, ZNF700, THAP7, ANXA2, STAT4, GADD45A, MYLIP, TATDN3, GLO1, NCOA6, RFT1, PIGZ, REEP3, HM13, HMX2, SBK2, KICS2, TUFM, ZNF512, CATSPERG,
SLC2A9, RAC2, LRRC27, SIGMAR1, DYNLRB2, CMAS, CAB39L, ZNF852, RPL13, EHBP1, SYNGR4, BCR, OR1A1, MACIR, MGAT5, SLIRP, PATJ, LRRC37B, IL1R1, ZNF428, IBTK, MICU2, ZSCAN5A, DDIT4, ZNF593,
PIAS2, TRMT112, PPP1R11, HSPA4L, NUDT16L1, PABIR1, PARK7, GJA4, SOCS5, AMMECR1L, FCN1, SEZ6L2, NSD3, UBE2L6, PDXP, CXorf66, BNIP3L, HR, CDC42BPG, CLYBL, SLC33A1, LRRK1, FICD, DNAJB2, MFAP3L,
TDRD3, FAAP24, GXYLT1, EMC3, NCBP1, C3orf18, DNAAF3, LTO1, IFRD1, LPAR5, DHFR, PCBP4, NQO1, WASHC5, ISOC1, ZFYVE1, PKN1, RPS6KA5, ALAS1, RPL27, FKBP15, ZFAND5, DNAJC10, CRADD, SETD3,
CDC25A, GNA13, OARD1, LBX2, FBXO30, CLMB, VCF1, TFB2M, ACOT11, TXNDC5, GPR55, FAM133A, RAB33A, DECR2, PABPC1L, VWA5B2, GOLGA8M, TRIM32, PGAP3, HELZ, USP42, FLT3, CD3D, FBXO4, DUS1L,
DHCR7, FAM9C, DPH6, PNPLA8, STK11IP, PMEPA1, CMSS1, BCL2L13, TJP2, MEF2C, LYN, DCDC2, TMEM210, CIRBP, SLC6A8, ZNF548, ARHGAP4, GPR84, ARFGAP2, TLK1, TLCD1, C3, RNF187, CCDC57, PARP14,
ANKRD13A, CAT, TIMM13, EMID1, CEP162, CAND2, MTRES1, ACSL6, MRNIP, MYO5B, PRCC, GPRC5C, OIP5, UNC5C, ENDOV, NDUFB6, UFM1, CHD6, FAM167A, HNF4G, EIF4E1B, POLR3A, PRELID3A, PLVAP, ECSIT,
ATAD2, DRC12, CENPS-CORT, DCAF11, HARBI1, TBC1D2B, TMEM150A, CAMK4, UQCRH, PGRMC2, L3MBTL1, CYB5R4, ZNF672, MARVELD3, GRIPAP1, SYN1, KDM8, ZNF354B, APOBEC3G, BOLA3, WDR37, TMEM131, FCRL1, FBXO15, DNAAF10,
EP400P1, ERVK3-1, MFAP5, EZH2, TIMELESS, URM1, CENPT, CEP295, CCNG1, INPP5F, OPA3, TPM3, GARIN5A, SLC7A7, SHOC2, LRRC4C, PCLAF, KIF13A, EIF3M, FGF9, UNC5A, ZNF569, FNDC1, IGLV7-43, PIK3R1,
CRISPLD2, HERC4, E2F4, NR3C2, IL17RA, ENKUR, PEAK1, CUEDC1, DGAT2L6, ZFPM1, PFDN2, CD274, KIZ, PRKCQ, HS1BP3, PANO1, RPL4, ISCA2, NSFL1C, OXR1, HES3, HERC3, SRGN, ZKSCAN4, MBOAT1,
GTF3C1, CIBAR2, SPMAP2L, C11orf21, ZNF321P, NUDT4B, TMEM265, RSRC1, ZNF384, LURAP1, LRRC31, TRPV3, CCDC163, PURA, SLC23A3, HSPBAP1, LMTK1, GSTO1, LGR6, MKI67, CGB2, DAAM1, MTA3, C8orf76, MAF,
PODNL1, NUDT18, IFNLR1, EEF1A2, FAM76A, BSN, C16orf95, PRR14, C2orf81, IGKV1OR2-108, FGF18, SNX6, DNAJC19, TENT4A, STOM, PLCH2, PHOSPHO1, TRABD2A, SCO2, MMP23B, IGLV7-46, PALS2, ZBED8, DVL2, MYL10,
SMIM13, DDX19A, SH3BGRL, AHNAK, LOXHD1, CD22, ZNF268, MYL5, HIF1A, HAUS8, MNT, TPM1, RNASEH2A, ZNF638, WASF2, TMEM273, FLCN, TTC3, TPP1, NCALD, BLTP2, CPO, TGOLN2, EPSTI1, KIAA1586,
UQCC2, GTPBP2, CCDC124, TBC1D17, IQGAP1, SPATA7, SCML4, PRPF38A, PAICS, ATP6V1D, KCNK7, IGKV2D-30, MYO18A, NAALADL2, ENPP6, ATP6V1F, MGST3, DUOX2, IGLV10-54, CBR1, FSAF1, HLTF, ATP6V1C2, LY86, ZFP36L2,
DNPH1, NUBPL, PCYT1A, CTNS, SH2D6, KCNB1, RGS16, BPNT1, CATSPERH, ZNF19, UBA52, AFG1L, EPS8L1, NOTCH4, PBK, IER5, ANK1, ARFRP1, CUL4B, DUSP5, UMODL1, TNFSF11, XIAP, SIPA1L3, LEMD3,
FAM149B1, TBCA, SLC37A3, CSNK1D, TAFA2, CREM, TSPAN11, NMD3, IMPDH2, FLAD1, RPAP2, FBN1, CFAP263, PIEZO2, ZNF23, IQSEC1, PHLDB2, ARF3, CST7, SMAP2, RASGRP2, TMEM132A, ARRDC3, MRPL43, CIAO2A,
HNF1B, JAGN1, EIF1, H4C1, RARG, MYO15A, NDUFA5, VAPA, VPS13C, MRPL44, VWA1, NXPH4, IGHV7-81, BECN1, NELFB, TUSC1, NAA15, SLC9B1, NTMT1, CAB39, POLR2L, FGFBP2, USP48, ANKRD9, PCDH7,
HSPD1, EOGT, PTPN4, IFIT5, ZXDC, TGDS, ZNF831, COX4I2, EDEM1, TTC1, IFNL1, MAT2A, PPP1R35, ZEB1, VNN2, SNX18, NUMBL, BANF1, BTN3A1, PABPC4, PPP1R14B, SMYD2, MAN1C1, MARCHF8, CHRNA7,
SMTN, CD72, ALDH18A1, MRPS15, CDH11, NT5DC2, SNRPA1, GRIP1, HEMGN, SENP6, GUCY1A1, CLTA, UBAP1, PSMB5, SULT1C2, FAM199X, UBE2M, CHURC1-FNTB, RTN4RL2, UBE2E1, PRR18, GRM8, CAPN2, THAP11, VSIG10L,
CIMIP5, PPP1R12C, GIMAP8, RNF123, ZNF805, TRAPPC14, TMEM232, SPRYD4, KL, UQCR11, BBS2, METTL8, GRHL3, POFUT2, MEST, NUDT14, FAM50B, BICDL1, TEN1, SPCS2, ZFP82, VIPR1, GTSE1, IL18BP, HSPH1,
CCNT2, TESC, NCAPG, RCSD1, CHMP1B, STIL, FBXL14, GABBR2, ZC3H4, ITPKA, GRIFIN, MAF1, NRXN3, ZNF317, YBX2, SYAP1, SYNE4, YBEY, EPHA7, CDK16, DAB2, CBX8, FOSB, OSBPL11, GPR17,
ACKR2, APEX1, UTP25, UBOX5, TRIM22, IGHV3-21, MRPS12, SULT6B1, ZC3HAV1, MPHOSPH8, EHMT1, SUPT4H1, TMEM184C, ACYP2, SMPD1, MRPL34, DRC9, GFI1, VMO1, ACAA2, BMP6, THAP9, TRIM41, SPRY2, ETS2,
ZNF142, SCAF1, CYB561, TMEM267, ANKRD10, SHROOM1, KYNU, NUMB, BMS1, TRIM54, SPX, HMGXB4, AMPD3, ECH1, GTF2E1, GALK2, FYTTD1, GRSF1, ZNF546, OPTN, AP1S2, LEFTY2, ADGRF2P, DBI, C18orf54,
ZNF143, MYD88, CROT, KNOP1, MFSD1, BAMBI, GARRE1, FKBP9, PLCXD2, TNFSF14, INTS7, FBXW11, KCNQ2, WASHC3, AFG3L2, DLGAP2, DDX20, ATP2A1, SSR2, NHSL3, BCL2L1, FAM161B, CEBPZ, AKR1C3, CDKL4,
EXO5, PPIL2, SPRY4, RPL36A, CPLANE2, NOD2, TSPAN12, TRAPPC6A, PPP1CC, RNF144B, XRCC3, TSTD1, ARHGEF12, NBL1, SNX3, KCNA2, RYK, RPL21, YME1L1, TCTN2, KHDRBS3, UROD, RAP2A, TRAF4, GNG3,
RDH5, KDM4D, PSMD13, FNBP1, DHRS3, VIPAS39, APLP2, WWTR1, MTPN, PDLIM5, PET100, GZMM, CCM2L, BRD3, H1-3, STAT2, STX1A, SEMA4B, FGD2, ZNF605, NOA1, PCCA, FAM81A, CLN6, GET1,
MFSD12, SCYL3, DMXL1, TARBP2, STKLD1, CBLN3, NFKBIZ, PLA2G12A, ADRB2, DYRK1B, ICMT, ADGRE5, TXLNA, LZTFL1, GMCL1, COQ7, FBXW5, EFHC1, SFXN5, JRK, LDAF1, ABHD15, ZNF511-PRAP1, MAP3K2, WDR53,
B4GALT4, BRME1, RAB18, NAT10, ZNF710, RFX5, GOLGA7B, TAB2, LILRB2, DHX36, COX6A1, GPX4, SELPLG, ATMIN, NUP210, RIMOC1, GRIK5, LRIG2, STX12, PTGR2, ATOSA, RIGI, ECM2, KIF21B, ATF6B,
RNF169, ACIN1, RABL2A, TNKS, DDIAS, LYPD6B, UBXN1, ZNF597, RRP7A, UPF2, MYG1, CNGA1, DRC7, DLGAP4, WDR45, CNOT11, TRAJ4, STS, CTDSP2, HES6, NR2E3, AASDH, COA6, CLSTN3, HYCC1,
ZNF689, BUB3, HSPB9, USP22, MTHFSD, TARDBP, NMI, COPA, CCDC85B, ZNF343, CCDC121, UBAC1, LRRTM3, APPL2, ZBTB43, PTPRCAP, ZDHHC5, PRKAG3, KRI1, HSPA12A, TRIP6, RAMP2, ZNF630, NOTUM, TCP1,
EEF1G, ZFAND4, FBXW9, ARTN, VPS25, UGGT1, FBXL8, SMAD6, UQCC6, BRMS1, YEATS4, PLEKHH3, TCP11, SLC23A1, PFKL, UTP18, STRADB, MAP2K3, F2RL3, SPSB2, CCDC180, USP31, IGSF11, HDHD5, TLE1,
FAM117B, TLR7, ZNF251, KIAA0319L, TLR10, GPX3, MRPS2, PHYHD1, HSD17B14, CUX2, TRAJ23, H2BC14, SMARCAD1, ERN1, EPS15, SIDT1, ZCCHC4, COX11, BATF3, USO1, PIGY, FAHD2A, IGHD3-10, TMEM179B, MSRB2,
TUBE1, NEIL2, RHBDF1, SFMBT2, ANGPTL6, MYH8, CCDC43, AMBRA1, TTLL11, ANP32E, AP3B1, PUM3, C20orf204, SLFN13, HOXA1, JADE1, MAFB, RPL7, HAS1, CDIP1, UPF3B, RGS13, CREBL2, UMPS, PCDHGC3,
KIF5A, CFAP92, ZFP90, CXCL12, ZNF79, WNT10A, ARID1A, PBDC1, FKBP1B, SIRAL1, LAMA3, TPT1, GYG1, EPM2A, ZNF385C, DDX59, KRT7, PRMT3, CNIH4, CCER2, NUP153, GSAP, CBX3, LMTK2, SDHAF1,
AARSD1, GUF1, KCNMB3, KDM4C, PCDH9, RNF34, SEPTIN5, WDR81, RAB8B, S1PR2, PACS1, HBM, DNAAF5, UHMK1, ZCWPW1, NSD2, SIGLEC15, FCRL2, NEXMIF, CDC40, SDF2L1, KANSL1L, TUBA1B, USP32, NKD1,
TIAM1, AIFM3, IGLV4-60, CXCR4, PLXDC1, ACADVL, HGS, CNTRL, PRRC2B, ENDOG, CDH26, SAA2-SAA4, HMGN5, PMEL, HIC1, OTUD5, WHR1, SLC39A10, DBF4B, TXNDC17, NECAB3, TMEM272, SPOUT1, ANKRD13C, WDR43,
FBRSL1, SH2D4B, PGGT1B, SULT2B1, ZNF543, ANKRD49, HSPA1A, GLE1, TICAM2, ZBED11, ZNF141, ELOF1, ATG4C, LMAN1L, STEAP3, ABCB10, SEMA6A, POC1A, TRAJ52, HCK, SMIM7, PLCB1, TMEM92, EXOC3, ZNF304,
CEP152, SF1, PCBP3, BACH2, PSMC3IP, SIKE1, SPNS3, BACH1, SOCS7, ILF2, S100A6, CYS1, UBA3, TOMM20L, ATP1B3, DPH3, NME4, KRT86, MSL1, LAMB2, TINAGL1, PPM1H, PAK1IP1, DDX24, NOP58,
KRABD3, HS3ST1, RASGRP4, IL4I1, KHNYN, ZNF133, POLR2D, LGALS2, EEF2, UROS, DEDD, TSPAN10, BLOC1S6, ERC1, GNAZ, PIK3C2B, ZNF207, STAM, RAD54L, SKIC2, ZNF704, CPSF6, DDX46, IFT38, CDC25B,
GPR150, SCML1, OFD1, PIP4K2A, CAMSAP1, TUBA1A, TUBB2A, UIMC1, CABP4, EID2, SCAMP1, TXNL4A, CNTN4, DBNDD1, BRD2, DDX54, TIAL1, EIF4G2, CMKLR1, MFN2, UBR1, SCLT1, FEM1A, OXER1, ZSWIM1,
DSN1, FAM229B, HDLBP, GCNT1, ATP5MC2, ZMYND11, D2HGDH, EME2, PTBP2, WDR1, ERG28, SRSF11, MIMS2, TBXAS1, PFN3, TOM1, PSMD8, HK3, RTF2, FGD6, GSDMB, MIS18BP1, CD247, ZNF408, FUT8,
ATG4B, SMYD3, IGLV3-21, PPP4C, POLH, ZNF670, TRAJ34, MLEC, MANSC1, GATC, ATP13A1, TRAPPC2B, FABP6, CRNKL1, CARF, CPS1, DLX2, CMTM3, L3MBTL4, ZNF224, PPP2R1A, DLEU1, LTAP1, GTF2H3, MGAT5B,
LMBRD1, MNAT1, EPB41L4B, GNA12, CDC7, WDR75, MC3R, LMNB2, UBE4B, ZBTB40, SUSD3, NOL9, PSMA4, AZGP1, ARHGEF3, BORCS6, IVNS1ABP, CEP57, PCNX1, TNNT3, NUDT22, CLNS1A, CDC37, GPR137C, RAB20,
ZDHHC8, SLC22A5, RDH8, C2CD4A, CES3, CATIP, TMEM60, WIPF1, IL10RB, ZMIZ2, FUT7, MRPL40, LSM11, CTDSP1, HPCAL1, SBK1, MAX, SNCB, EIF2AK2, TOMM40, THY1, IGF1R, ELP2, OAS1, FLYWCH2,
EYA2, ENTREP3, SENP3-EIF4A1, PACSIN2, CDKAL1, ARHGEF37, NSG2, CUX1, SETDB2, KCNJ11, CYB5R3, ZBTB46, IDO1, TRAJ47, PARP15, PSEN2, WDR91, YARS1, GPRC5A, TUT4, TMEM250, RFC1, FAM171A1, MXRA7, IRF3,
SYTL3, DPEP2, ITGAL, DUSP15, SF3B2, DOCK2, TSEN15, PHLPP1, ZNF783, MUTYH, KPNA1, FH, HAPSTR1, POU4F1, TPP2, TYSND1, DOCK3, HP1BP3, CD70, SEMA4C, SSBP1, UCHL3, SAT2, S100B, DYNC2H1,
PNPLA7, MAPRE2, ORMDL1, ACCS, DAO, ST6GAL1, CPNE3, NFAT5, TRAJ43, DCUN1D5, GOLGB1, SERPINI1, ADPGK, EXOC6, C6orf136, TSN, EXOC1, MXD1, KCNE2, DMGDH, USP46, PSMB6, SNRPC, FES, IVL,
RPL11, NRBP2, SAMD4A, GSTA4, NANP, PTCD3, PPP6R2, PLEKHA2, LPXN, IFT56, RTEL1, HCAR2, FBXL12, TRAJ45, NIPAL3, LOXL3, DMKN, DNLZ, THRAP3, PAFAH1B2, HMBOX1, TMEM234, KIF1C, TEKT4, AAK1,
DCTN1, IL21R, ELFN2, BTRC, HAUS2, GLIPR2, PLIN3, PRMT6, TSC22D1, NIPSNAP3A, TASOR, ENGASE, COPG1, RALA, TIMM9, MED6, NPLOC4, FRMPD4, NRBF2, BLVRB, CC2D1B, CKS2, MYO7B, CRTC3, IQCB1,
ZHX3, TNFRSF18, SCRN3, UBN1, SH2B2, MTO1, TLN1, PROB1, SLC13A1, SEPTIN10, DPYSL5, NAF1, FBXO17, UNC119, NME3, TMED10, TTC39A, MED30, TRAJ26, CSHL1, C1orf159, IARS1, FAM133B, ZBTB4, MAP3K5,
ACE, LIMS1, CDC25C, LCLAT1, NTRK3, SERPINH1, PPP2R5B, MIA3, RNF31, RPA1, ATP7A, VKORC1, CCT7, CGAS, SEPTIN1, FAM110A, BANK1, SSX2IP, SLC39A1, TSPAN18, SATL1, CYB5D1, UBE2D4, DDIT3, MBD3L1,
EIF4A1, XRN1, OSBPL8, PDIA4, TNFRSF8, CLPTM1L, RESF1, HERC6, CCSAP, AXDND1, CEBPZOS, IL7, SMAD5, PPARGC1B, HOMER3, CPNE5, ZNF607, APOL6, RHOT2, PSME2, SAAL1, ADCK2, SLC6A4, NTHL1, CACNG1,
PIGO, NUDT17, AK3, CHCHD4, PTCH1, HNRNPA3, SND1, CSTPP1, FRYL, NAT14, ARHGAP17, DOLK, PBXIP1, TWSG1, DSCAML1, RELCH, PLRG1, AXIN2, ABHD3, PPP6R1, IVD, FAF2, IL6, CENPS, ZNF16,
PRDM15, FETUB, MMRN2, ALDH1B1, ADH5, N4BP3, ZNF34, SPG7, SH2D3C, LACC1, NEGR1, NRIP1, TUFT1, DIP2B, HMOX2, POLR1E, CCNJL, SRRM5, C6orf62, PPP2R1B, ARHGAP12, F11R, VPS26A, ARMCX6, ATP8B1,
CHAF1B, NANOS3, GAL3ST4, ASGR2, MALT1, SERHL2, BDH1, TIMM21, C5orf34, FAM151B, NOP53, ACTN1, HCLS1, MPV17L2, BIRC6, TUSC2, CHEK2, ZFYVE9, POLR2I, MDFIC, RCCD1, SLC4A8, STING1, MLF1, RALBP1,
IL27, LIMA1, NMBR, TTLL10, ONECUT3, ZNF438, FANCD2, DUSP10, REM1, CENPBD1P, P4HB, TTC17, CPED1, PSMD9, DDX23, LRFN4, COPS5, CKAP2L, ATXN7, ZZEF1, CFAP90, ZNF470, CLP1, BBX, DNAJC22,
ZNF804A, EIF3E, PRRT1, ZBTB9, ADAM22, TTLL7, RASAL1, AP3M2, TATDN2, RUFY1, ABHD1, AFG2A, EGR3, SPPL2B, CABLES2, RIOK3, NMRAL1, ZNG1A, RNF220, ATG2A, ANKRD63, MRPL11, BCAS2, CEP20, FZD1,
GPN3, FKBP10, MEF2D, TBPL2, CYBC1, AHSA1, MYSM1, KCNG1, ATP2B4, APC, POLR1C, TRIAP1, PLEKHH2, DNASE1L3, CAMKMT, CASTOR1, PGAP6, PARP16, IL23A, UCK1, NDC80, TMEM221, TMCO6, GGPS1, ASCC2,
CCDC90B, UBALD1, EXD1, ZNF460, ATXN3, ARHGEF11, UPP1, CCDC74A, DGCR6L, KPNA3, ANP32B, RPAIN, CHMP4C, PTP4A2, PPIL3, DCAF7, CDK13, PTHLH, UBTD1, BDP1, ZNF585B, DUSP22, ACP1, CDC14B, SLC41A2,
SLC35B4, RANBP3, UBE2R2, LRRC56, CUL7, LINC02694, F7, TAPBP, DNASE1L1, VCAN, NUDT3, TCFL5, TNIK, ABCA6, NMNAT1, POLR3K, SMAD1, HNRNPA1L2, IL12RB2, GRB2, AQP3, TJP3, MED28, CLIC6, RAB2B,
RSAD1, ANTKMT, TRAJ18, SRSF1, IGLV1-44, BMERB1, YWHAZ, AZI2, KRAS, SIX4, MYO1F, ESD, DEPP1, IL7R, RBM8A, SNRPD2, ZNF551, AGPAT2, ZNF639, GPATCH3, ODAD3, UNG, JTB, PRRG2, CXorf38,
EIF2AK4, ASTN2, IL27RA, SHF, TRAPPC2L, COXFA4, RGS20, USP10, PDZD2, TLR1, BEND3, TMEM123, MAK, MDFI, CUTA, PDE6G, CLEC16A, ITGB1BP1, LST1, SLC12A2, SARM1, CTSB, SLC26A8, DNAAF1, IGLV1-51,
ZNF724, POP1, UBAC2, FLYWCH1, CBX5, PLEKHA8, EIF3G, GSTM2, EMILIN2, LMNTD2, GPN1, PREX1, SKIC8, LYSET, FRMD4A, MS4A1, RAN, FMN1, SNX14, SLC27A4, PAWR, KLF2, PIGV, SLC9D1, CLDN11,
DAZAP2, GPAT3, MBD3, MEA1, NEDD8, CAPN15, APOC4, NDOR1, MDH1, ATP10D, CFAP52, KBTBD6, GPANK1, RPRD2, MAPK9, HDDC3, UPK3BL1, NECAP2, IL1R2, SLC20A1, SGCG, ZNF71, SLC9A3, VPS36, NPHP4,
ZNF846, GSTP1, THNSL1, TRAPPC9, CENPF, BRF2, SIPA1, SNRPE, ENO1, ARHGAP25, SAMD3, SPOPL, PIP4P1, CHCHD3, GPR160, TPRKB, CHD4, NMT1, DNAJC9, WBP1L, CCDC106, ASF1B, HLA-F, MED16, ANTXR2,
MTMR9, FOXA3, NF1, HSP90B1, SH3BGRL3, TRAM2, PML, ALDH16A1, KCNQ5, LRRC25, MTERF1, PDLIM2, ZC3HAV1L, ADA2, OTOA, HIF1AN, TMEM134, STXBP5, C9orf40, BEGAIN, SYT16, LAMB4, VPS16, HCAR1, TSLIG2,
RDX, HMGCR, MGLL, CHCHD5, CCP110, COQ8B, MED17, STMN3, TUBG1, KHSRP, RTEL1-TNFRSF6B, TFG, FMO1, LONP2, KCTD14, DDX25, DYRK2, POC5, RRAGA, TBC1D25, ZKSCAN3, RAE1, SRSF7, VTN, PDE12,
MDP1, NOD1, RIPOR1, ZSWIM8, LILRA1, ADPRM, HIF3A, UQCRC1, MYCBP, DDB1, DNAJC30, CDCA3, AOPEP, MYL9, PSMB3, GEM, RPS6KA1, BUD13, LMBR1L, SCTR, LYSMD1, PTPN9, ATP6AP1, H1-2, PCDHGC4,
MACF1, GOLM1, GLYCTK, CLK4, KCTD2, TRAJ1, ME2, ORC1, PSMA3, C5orf63, EXOSC2, PPP1R16A, DYNC2I2, SPATA20, AGBL3, PARD6B, PRRG4, ETF1, SMCHD1, SRSF3, RRP8, SLC25A29, STN1, MSX1, UBR5,
SLC25A16, RBM18, FBXL4, CNIH1, MEIS3, ZNF763, FBXW8, MAST4, CCDC184, CD96, MPO, CHST14, CPSF1, ZNF627, TGFBR2, PEF1, TBC1D19, ATF7-NPFF, IFITM10, PLXNA2, PTPRJ, GAPVD1, DHRS9, RNF14, OXTR,
ACTN3, MTX3, CARD8, EEF1AKMT4-ECE2, HMGN4, OSBPL2, TERT, PROP1, UBFD1, CANT1, TRIM36, SPRED2, TOP1MT, ZNF432, MEOX1, FBXL18, MOK, KCNA3, IFT27, NDUFA10, PPP2R5A, THAP8, PIGN, CYRIA, QTMAN,
PLAU, ISYNA1, MED23, KRT18, AURKA, C6orf47, MGMT, LTC4S, ENDOU, BTF3, DCTN2, ZNF45, IGHD3-9, TERF2IP, RNASET2, SEPTIN3, ITGB1, NUDCD3, NRP2, WDR87, GALNT18, PTBP3, RPL6, GBGT1, CALHM6,
AGBL2, COXFA4L2, CHAC2, SLC9A6, POLE3, MTDH, MINK1, ARHGAP27, AGPS, P3R3URF-PIK3R3, ELAVL3, POFUT3, UQCRFS1, DMRT2, ACBD5, MTHFS, RNF26, HDDC2, SEPTIN11, SRSF5, ACBD7, SLC35F5, SGCA, MTFR1, PRR5-ARHGAP8,
P2RY11, CTTN, PHF8, GCAT, SPIDR, CCDC91, TMEM203, KCTD1, FRMD6, NCOA3, LYPLAL1, GPT2, MAP1LC3B, ACHE, SLC13A3, RPL34, BAG6, TGM6, RABL3, VPS35, ZNF217, DCLRE1A, CCR4, TRBJ2-3, KYAT1,
LGI4, NUP160, SNCG, STARD13, ZNF827, JPH2, ANO10, RPL35A, ZNF146, CD47, SF3A2, ITPR3, PMVK, SPSB3, C7orf57, MSC, ZNF721, CNOT2, ACSL3, CWC15, PYURF, TST, RCBTB1, IL4R, FECH,
PM20D2, SPATS2, EPHB3, TRAV20, HROB, TMEM91, B4GALT5, TCHH, PSMC4, USP37, FHIP1B, ZNF624, FRA10AC1, CRKL, LIAS, HOGA1, ACSF2, NDUFAF6, ZFR, TAF9, FRS3, MAP4K2, HOOK2, NELL1, TYMP,
NOXA1, GDE1, MYO1H, TCERG1, VDAC1, TMEM198, MED4, ABL1, MGAT4B, ZNF282, COQ2, SMG9, NANOS1, ADD1, NEK6, MED21, GADD45GIP1, RASSF9, CCDC28A, KIAA0825, TMEM208, PLCG1, ZNF148, DIO1, PLLP,
NDUFB4, STAT5A, SYPL1, DSE, BLK, COPZ1, CELF2, INO80C, USP35, ADIPOQ, MRRF, PA2G4, ZFAND2A, TPST2, KCNT1, KLLN, ADRA1D, JPT2, INAVA, ITPK1, ANKRD34B, SERINC3, CASZ1, AKAP19, CSNK2A2,
OXCT1, XBP1, FBXO45, C11orf97, CD302, FSCN1, SSU72, CHST7, PHIP, DPY30, PPP1R3E, LYAR, DAGLB, TMEM143, PAK1, SLC38A5, ARL8A, CRIP1, ATG3, RPL12, CCM2, BCL10, SLC2A4RG, STARD3NL, SLC25A23,
LAPTM4A, NDUFV3, MYBPC2, ARPC4-TTLL3, POMGNT1, UPP2, ITGA6, TGFB1I1, MTCH2, ZKSCAN2, PLD6, TANC1, GRIN3B, MNMIP1, C19orf53, PRKCB, CMC1, ST3GAL5, AMN, GNB4, ITGB3BP, CSGALNACT2, PPP1CB, IFT20, OAF,
GALR2, HSBP1L1, GOT1, HNRNPK, TYW2, ZNF85, CMC4, SLC12A8, NSRP1, STX8, JAKMIP2, SUCLG1, HECW2, MMP24OS, ZNF768, SLCO5A1, MPZL1, OGFRL1, GDAP1, SAYSD1, PHF12, MKNK2, RAD23A, RABGGTB, SLC39A8,
SESTD1, CRELD1, SLC17A9, KIF21A, FANCG, ELP1, PKMYT1, H2BC15, BEST1, SETD1A, CDH1, ENDOD1, RAB26, KIF3C, CDK5RAP3, LPIN2, MAPK1, CACNA1A, GZF1, PRDX3, DAD1, CARD9, WDR13, SPPL3, RFC3,
SIL1, RACGAP1, ERMARD, ZCRB1, MRM1, ZNF77, GFAP, PACS2, TMUB2, POLR3C, GLUD1, PPP2CA, SERP1, VAPB, CACNA1G, SCGB2B2, ZNF778, ANXA3, MFSD11, MON1B, SPRY1, EHF, AMFR, FAM168A, LEFTY1,
KCNA10, HECTD2, RAB35, PDZD7, ZNF781, ATP6V1G3, ALDH5A1, ARID5A, MRPL9, PTS, TMT1B, GJC2, ABCA7, DLG4, NCR1, KDSR, SDK1, FAM53C, MATCAP1, EXOSC1, TENT4B, TMC8, NUFIP2, MAN1A1, PLCD1,
B3GALNT2, IGKC, ZDHHC7, DNAJC14, CIMAP1B, NSMCE2, NDUFAF3, CRYBG3, TMEM220, RAB1B, OR5B21, TNFRSF13C, HNRNPF, HAAO, EXTL1, NBDY, RAB11A, CHMP5, PLEKHG1, OLFML2A, NHLRC1, MICAL3, PTAFR, FAHD1, GRAMD1B,
HNRNPDL, SUSD1, TARS1, FKTN, CDT1, SORBS3, OSGEP, NISCH, KLHL3, FAM168B, DHODH, KAT6B, FOXH1, CASTOR3P, SLX9, SIRPG, RAB5A, UBIAD1, RAB22A, NAGLU, PC, PPFIA3, GNB1, SOX18, FNBP4,
CCDC154, BBLN, CEP120, ARPC1B, EIF2A, TXLNG, PDXK, SRF, OPRK1, IL16, PLIN2, GNG5, CDK11B, PTPDC1, DDX49, PRKAG1, ERCC6, PARP12, MECOM, YAE1, GCH1, DPH2, ORMDL3, ZNF865, JUNB,
NCEH1, SS18, NR2F6, TP53I13, LTBP2, LPCAT3, BSDC1, RHBDD1, ERFL, ZSCAN26, RNASEH1, TRIM4, UBXN8, PRICKLE4, CDK2, EBP, TTLL13, CTDP1, TMF1, TRAK2, PHGDH, NPDC1, GTF3C4, ATP2B2, FBXO32,
REC8, B4GALT2, KIF2A, MYL6, TAP2, SHLD3, TAS1R3, GIPC1, A1BG, ADAM19, EIPR1, GPSM1, MAT2B, FOS, KRT71, MTFP1, BCAP29, TOX4, HDGFL3, NOL12, NCAN, BCCIP, GPR68, EFL1, RPH3AL,
SH3GL1, NDFIP2, SDSL, INTS1, CACNG8, PTGDS, ISL2, MND1, CNTNAP4, CSRP1, C6orf141, CACUL1, ASAP2, RPUSD3, C16orf86, B9D1, SAMD9, B4GAT1, SVOP, GTF3C2, CCDC93, SPINT2, GLB1L, TNFSF13, PDIA2,
PLEKHO2, PFDN1, ERCC5, SCP2, STIM1, CCDC148, MIEN1, EIF5A2, RIN2, DZIP3, ATG10, RBAK-RBAKDN, EHD3, ADGRB1, ARL11, COASY, MIB2, CHD1, MAGOHB, MZF1, TEC, TNRC6A, PTDSS1, DUSP2, PCYOX1L,
LMLN, ZC3H18, CIB1, ATP6V1B2, TMEM102, MARCHF5, NBPF1, MSRB1, ALDH3B1, LETM2, KNDC1, MAD1L1, PSMA7, MAFK, FAS, TAGAP, ZNF784, PRR15L, CFAP126, TRIM21, ZNF160, PRAF2, PIPOX, TOP3A, TECPR2,
ERICH6, ARHGAP10, BRD9, RBKS, MEX3C, RNF11, REEP2, CDKN1B, SPINDOC, MYO1A, NR4A2, NAA16, TGFBR1, ASS1, MPC2, SCAP, NFU1, SCAMP4, GPATCH4, DNAJC2, RAB30, C2orf76, MDM4, PTPN14, SH3RF3,
SLC8A2, HSPE1, FUZ, CPAP, MGME1, SEC14L1, WFDC2, VRK1, TRIP12, MTCL2, SLC35A3, TBR1, PSMB10, TPD52L3, PLPPR2, GLT8D2, NKPD1, ZNF436, SNAPC1, PCNP, GOLPH3, SPECC1, ACTG1, ZNF473, RB1,
VAMP1, TCEANC2, MFF, TTC31, APBB1IP, MRPL52, PSMF1, MIGA2, LAMTOR4, JMY, EGFL7, ARF5, BBS4, BHLHE41, LTA, HAUS3, DYRK4, TANGO2, MKRN2OS, KCNG4, NKX6-3, TRBV6-7, RP9, C14orf180, CCDC138,
ABCC12, FAM120B, ZNF398, HMG20B, CDC20, HECW1, ADORA3, ARHGAP11A, TLK2, TRIM75, NRDC, DBNDD2, NT5C3A, MKRN1, ACAT2, ATAD5, ICAM1, YPEL1, ACOT12, MX2, ZNF451, TMEM79, NUP58, GAA, TUBGCP5,
LAMTOR5, TMEM132B, LMBR1, BAG1, CD59, CDYL2, EFNA4, IL40, MRC2, KATNIP, IRF9, SREK1, KLC3, TP63, ZNF263, SPATA24, HMG20A, ZNF442, ZNF564, TNFRSF10C, NSMCE3, TRAPPC3, ZNF875, CDHR2, STX16,
POM121, QRSL1, P2RX6, TMEM131L, TDP2, RAB39B, HTRA3, TBCEL, BPIFC, CKM, COQ6, ANKRD7, CLIC3, TMEM164, LYRM2, CFL2, CTSW, POPDC2, METTL26, NAV1, PIGC, PIGM, ABI1, DCTD, DOCK9,
EIF3I, MRPS18B, PRR35, TRBJ2-7, PDE6B, FSD1L, SAMD12, OAT, PTP4A1, EPB41L5, MST1, HMGA2, ATP5F1A, YY1, ARMC2, CEMIP, CARNS1, SYNE1, NINJ2, PITPNA, GANAB, PPP1R12A, POLK, CNBD2, MRPL28,
TMEM41A, PRR7, TMEM14EP, ANKZF1, RASGRF1, ZNF136, NLRX1, DYSF, NUBP1, IGLL5, LGMN, SPATC1, CDC42BPB, NXN, BRD7, PRMT5, ZNF646, USP20, KCNAB2, AMDHD2, SMPD2, SMIM12, ARHGEF25, PRUNE2, STAT3,
APLF, CD19, RPL37, DENND11, PPRC1, COMT, XKR8, SKIL, NUDT7, LRP2, MIF, DROSHA, ELAC1, TMLHE, TGFB1, FEZ1, PHTF2, TMCO1, NLN, GPR18, TMED3, NIPAL2, INTS5, ZNF800, LTBP1,
PANK4, HIRIP3, IKBKB, FCGR2B, SCAMP5, QPCT, PLS1, PRPH, SLC18B1, TSSC4, ANGPTL4, IGSF9B, NUGGC, SMG5, STK39, ATP2A2, H2BC26, WDFY1, PDAP1, ARRB2, DTX1, MRPS18C, CD53, RALYL, EPS8L3,
DVL1, CIMIP2C, MIDEAS, ARL3, DLX4, SNX10, RCHY1, INTU, SOX12, NACC2, GARIN3, CTNNA3, ADCY3, CENPL, NIN, JAM2, POGK, RNF113A, NPC2, LIPE, BACE1, SLC35E4, SAMSN1, OTUD1, MANEAL,
IL19, HOXC4, SCRT2

Transcription factor: EBF1 (EBF transcription factor 1)
